Cell type: Cancer-associated fibroblast, Colorectum, Colorectal Cancer
Species: Homo sapiens
Database: CellMarker 2.0
Papers: In search of definitions: Cancer‐associated fibroblasts and their markers. International journal of cancer 2019 (PMID 30734283)
Tissue: Colorectum
Condition: Colorectal Cancer

Marker genes (5):
- αSMA: review (PMID 30734283)
- ACTA2 (actin alpha 2, smooth muscle): review (PMID 30734283)
- PDGFRα: review (PMID 30734283)
- MFAP5 (microfibril associated protein 5): review (PMID 30734283)
- FAP (fibroblast activation protein alpha): review (PMID 30734283)
